MP_ABSENT_ANTERIOR_VISCERAL_ENDODERM
Mus musculus, MSigDB 2026.2.Mm, Mammalian Phenotype Ontology

absence of the extraembryonic tissue that is responsible for the proper orientation of the anterior-posterior axis of the embryo and for appropriate patterning of adjacent embryonic tissue

Exact source: MP:0012159

Members (7):
- Pknox1 (Pbx/knotted 1 homeobox)
- Chd1 (chromodomain helicase DNA binding protein 1)
- Med12 (mediator complex subunit 12)
- Ino80 (INO80 complex subunit)
- Bptf (bromodomain PHD finger transcription factor)
- Gdf3 (growth differentiation factor 3)
- Dab2 (disabled 2, mitogen-responsive phosphoprotein)
